# Hematemesis

Organism: Homo sapiens
Source: Harmonizome dataset DisGeNET Gene-Phenotype Associations
Set type: phenotype
Association: gene-phenotype associations curated from genetic association studies
Measurement: genetic association by data aggregation from genome-wide association and other genetic association studies

The vomiting of blood. (Human Phenotype Ontology, HP_0002248)

Genes (14):
- ACVRL1 (activin A receptor like type 1)
- ALB (albumin)
- ATRX (ATRX chromatin remodeler)
- CRP (C-reactive protein)
- DAXX (death domain associated protein)
- ENG (endoglin)
- F2 (coagulation factor II, thrombin)
- GP1BA (glycoprotein Ib platelet subunit alpha)
- GP1BB (glycoprotein Ib platelet subunit beta)
- GP9 (glycoprotein IX platelet)
- GPT (glutamic--pyruvic transaminase)
- MMADHC (metabolism of cobalamin associated D)
- WAS (WASP actin nucleation promoting factor)
- WIPF1 (WAS/WASL interacting protein family member 1)

Link: https://www.disgenet.org/browser/0/1/0/C0018926
